octanol dehydrogenase (NAD+) activity
Drosophila melanogaster, Gene Ontology annotations

Catalysis of the reaction: 1-octanol + NAD+ = 1-octanal + H+ + NADH.

Identifier: GO:0004552
Parent terms: is a alcohol dehydrogenase (NAD+) activity
Aspect: molecular function
Evidence codes: IDA direct assay; IEA electronic annotation

Genes annotated directly (1):
- Fdh (Formaldehyde dehydrogenase): enables, IDA PMID:8197167; IEA
